# HIF1A and PPARG regulation of glycolysis

Organism: Homo sapiens
Source: miEAA, miRPathDB WikiPathways mature

microRNAs (9):
hsa-miR-22-3p hsa-miR-210-3p hsa-miR-138-5p hsa-miR-106b-3p hsa-miR-33a-5p hsa-miR-935 hsa-miR-331-3p hsa-miR-27a-3p hsa-miR-6755-5p
